normal mitotic cell cycle regulation upon nitrogen source shift
Schizosaccharomyces pombe, PomBase single-locus phenotype annotations

A cellular response phenotype observed in the vegetative growth phase of the life cycle in which the regulation of the mitotic cell cycle is normal (i.e. indistinguishable from wild type) when cells are shifted from one nitrogen source to another. Normally, cell division is delayed upon shifting from a poor to a rich nitrogen source, and accelerated upon shifting from a rich to a poor nitrogen source.

Identifier: FYPO:0005207
Synonyms: normal cell cycle regulation upon nitrogen source shift; normal cell cycle regulation upon nitrogen source shift during mitotic cell cycle; normal mitotic cell cycle regulation during cellular response to nitrogen source shift; normal mitotic cell cycle regulation upon nitrogen source shift during vegetative growth
Parent terms: is a normal regulation of mitotic cell cycle

Genes whose perturbation gives this phenotype (2):
- nif1 (SEL1/TPR repeat protein, protein kinase inhibitor Nif1): nif1delta (deletion, microscopy) PMID:24047646
- pom1 (DYRK family cell polarity protein kinase Pom1): pom1delta (deletion, microscopy) PMID:24047646
